# HEXD-IT1

Organism: Homo sapiens
Source: Enrichr library lncHUB lncRNA Co-Expression
Set type: genes whose expression correlates most with the named gene across public RNA-seq samples
Resource: https://amp.pharm.mssm.edu/lnchub/

Genes (100):
ADGRE2 AGO4 ARL17A ARL17B ARRDC5 ATG16L2 BIN2 BTBD18 C11orf21 CARD8 CCDC200 CCDC62 CD33 CNTRL CSF3R DENND3 DNAH1 DNHD1 DOCK2 DOCK8 DOK3 EBLN2 FAM186B FAM229A FLT3
GAB3 GAPT GOLGA8H GOLGA8K GOLGA8N GOLGA8O GOLGA8Q GOLGA8R GOLGA8T HNRNPH1 HSH2D IKZF1 INPP5D ITGA4 KMT2A KMT2D LENG8 LINGO3 LRRC37A LRRC37A2 LRRC37B LYL1 MACROH2A1 MIS18BP1 MPHOSPH9
MSH5 NCKAP1L NFE2 NKTR NPIPB2 NPIPB3 NPIPB4 NPIPB5 NPIPB6 NPIPB8 NPIPB9 NUTM2G OGT P2RY8 PARVG PIKFYVE PNISR POLG2 PRAM1 PRSS57 RAB37 RASGRP2 RGL4 RGS18 RSKR
S100Z SEC31B SPDYE1 SPDYE16 SPDYE17 SPDYE2 SPDYE21 SPDYE2B SPDYE5 SPDYE6 SPDYE8 SPDYE9 SPN SRRM2 TAS2R10 TEC TEX52 TNRC6B TSPAN32 TSSK3 TSSK4 ZMYM6 ZNF169 ZNF70 ZNF852
